# GO0010975 regulation of neuron projection development

Organism: Rattus norvegicus
Source: miEAA, miRWalk GO mature

microRNAs (3):
- rno-miR-132-3p
- rno-miR-21-5p
- rno-miR-494-3p
